Organism: Homo sapiens
Source: Enrichr library Rare Diseases GeneRIF ARCHS4 Predictions
Set type: genes associated with a disease
Resource: https://www.ncbi.nlm.nih.gov/gene/about-generif

Genes (200):
SH3BP1, CRTC2, GNAI2, PRKCD, ZNF316, PLXNB2, AKNA, EHBP1L1, CPSF7, TGFB1, MYH9, PIEZO1, NBEAL2, SIPA1, TMEM63A, DGKZ, REXO1, ADAR, MOGS, FURIN, FMNL1, HTT, SETD1B, CAPN15, ZNF592,
RXRA, ZMIZ2, MBD6, TMEM127, TNRC18, MLLT6, TRAPPC10, MAP3K11, NLRC5, NCOR2, ATG2A, KDM5C, GNB2, CHD3, CANT1, KMT2B, EML3, AKT1, TMEM259, SRRM2, HDAC10, ENGASE, KDM6B, U2AF2, ELF4,
TCIRG1, CUL9, TNK2, ARHGEF18, SCAF1, NADK, DOT1L, RARA, HCFC1, UPF1, PPP1R12C, BAZ2A, TEPSIN, PARP10, TEP1, MAPK8IP3, MED25, CNOT3, BLTP2, NUP210, CREBBP, ATP13A1, XPO6, TNFRSF14, DNM2,
FAM193B, CORO1A, LRP10, MINK1, DHX34, SMG5, PHRF1, WAS, TLN1, GAK, PTPRJ, INTS1, CLASRP, ANAPC2, SLC38A10, POM121, SNRNP70, TRAPPC14, KHNYN, MAML1, PRR12, CSNK1G2, CABIN1, SUN2, CICP14,
PXN, ZNF865, RP11-958N24.1, RNF44, RAB43, HLA-A, EFHD2, RAI1, GRK2, ACIN1, TRRAP, SMCR8, HNRNPUL1, MAN2C1, GTPBP1, BCL9L, MGRN1, KDM2A, SRCAP, WASH5P, STAT6, ARHGEF1, PKD1P1, SKI, TMC6,
USP19, ZNF646, ZDHHC18, SBF1, POLR2A, PCNX3, ZSWIM8, KDM4B, PPP1R9B, NDOR1, ANKRD52, INPPL1, SUPT6H, ARHGAP30, ARHGAP45, HLA-C, PPP6R1, TRIM14, ADGRE5, MYO9B, CTDSP1, PREX1, CIC, CYTH1, WDR81,
PACS1, RP11-206L10.2, SEPTIN9, SCAP, SYMPK, PRRC2A, ATP2A3, WDTC1, BRD2, CCDC88B, ULK1, PRRC2B, LENG8, FAM53B, UBR4, CSK, RAB35, SF1, ARHGEF2, GRK6, TYK2, TRIM25, OGFR, RP11-1212A22.1, SIN3B,
GMIP, SBNO2, DENND4B, ARHGAP4, SMAP2, MARK2, KLF13, LRCH4, XAB2, ZC3H7B, VASP, PBX2, SLC12A9, PIK3CD, ATXN2L, ARAP1, RAPGEF1, ARHGAP27, TAOK2, ATXN7L3, HDAC7, ABCA7, FBRS, DCAF15, NUMA1

Set: Chromosome 10 monosomy 10q
